GO term: ribosomal large subunit biogenesis
Species: Drosophila melanogaster
Database: Gene Ontology annotations
Description: A cellular process that results in the biosynthesis of constituent macromolecules, assembly, and arrangement of constituent parts of a large ribosomal subunit; includes transport to the sites of protein synthesis.
Identifier: GO:0042273
Synonyms: ribosomal large subunit biogenesis and assembly
Parent terms: is a ribonucleoprotein complex biogenesis; part of ribosome biogenesis
Child terms with annotated genes: ribosomal large subunit assembly (22); maturation of LSU-rRNA (32)
Aspect: biological process
Evidence codes: IBA biological aspect of ancestor; IEA electronic annotation; IMP mutant phenotype; ISS sequence or structural similarity

Genes annotated directly (6):
- CG6769 (uncharacterized protein): involved in, IBA; IEA
- Non1 (Novel nucleolar protein 1): involved in, ISS; IBA
- Ns1 (Nucleostemin 1): involved in, IMP PMID:19710426
- CG12608 (uncharacterized protein): involved in, ISS
- Mys45A (Mystery 45A): involved in, IEA; IBA
- l(2)k09848 (lethal (2) k09848): involved in, IEA; IBA

Genes annotated directly: involved in, IBA (14):
CG10286, CG11563, CG12491, CG1542, CG32409, CG34105, CG5776, CG7006, Noc2, RpL14, RpL24-like, RpL35A, RpLP0-like, Surf6

Genes annotated directly: involved in, IEA (5):
- eIF6 (eukaryotic translation initiation factor 6)
- Rbm13 (RNA-binding motif protein 13)
- CG6724 (uncharacterized protein)
- CG4364 (uncharacterized protein)
- CG5033 (uncharacterized protein)

Further genes annotated to more specific terms (45):
- CG1463 (uncharacterized protein)
- CG10628 (uncharacterized protein)
- CG8204 (uncharacterized protein)
- pit (pitchoune)
- CG8414 (uncharacterized protein)
- CG17141 (uncharacterized protein)
- RpL7 (Ribosomal protein L7)
- CG3862 (uncharacterized protein)
- Trmt112 (tRNA methyltransferase subunit 11-2)
- CG12288 (uncharacterized protein)
- RpL7A (Ribosomal protein L7A)
- RpL35 (Ribosomal protein L35)
- ND-ACP (NADH dehydrogenase (ubiquinone) acyl carrier protein)
- CG9166 (uncharacterized protein)
- CG11583 (uncharacterized protein)
- Ip259 (Intronic Protein 259)
- CG15390 (uncharacterized protein)
- RpL37-2 (Ribosomal protein L37-2)
- CG9123 (uncharacterized protein)
- RpL5 (Ribosomal protein L5)
- CG18178 (uncharacterized protein)
- Non3 (Novel nucleolar protein 3)
- mTerf3 (mitochondrial transcription termination factor 3)
- CG6712 (uncharacterized protein)
- ppan (peter pan)
- l(2)10685 (lethal (2) 10685)
- CG12499 (uncharacterized protein)
- CG3817 (uncharacterized protein)
- Nsun2 (NOP2-Sun domain family, member 2)
- Mrm2 (Mitochondrial rRNA methyltransferase 2)
- CG14543 (uncharacterized protein)
- CG9630 (uncharacterized protein)
- CG32344 (uncharacterized protein)
- CG8545 (uncharacterized protein)
- CG13390 (uncharacterized protein)
- CG1785 (uncharacterized protein)
- CG14100 (uncharacterized protein)
- CG8939 (uncharacterized protein)
- CG13185 (uncharacterized protein)
- CG32075 (uncharacterized protein)
- CG5116 (uncharacterized protein)
- mEFTu1 (mitochondrial translation elongation factor Tu 1)
- RpL37-1 (Ribosomal protein L37-1)
- Dbp21E2 (DEAD box protein 21E2)
- RpL7-like (Ribosomal protein L7-like)
